HP_OPPORTUNISTIC_FUNGAL_INFECTION
Homo sapiens, MSigDB 2026.2.Hs, Human Phenotype Ontology

Opportunistic fungal infection. An infection that is caused by a fungus that would generally not be able to cause an infection in a host with a normal immune system. Such fungi take advantage of the opportunity, so to speak, that is provided by a weakened immune system. []

Exact source: HP:0032255

Members (82):
TLR8, SLC11A1, PDCD1, IL17RC, CARD9, STAT3, TFRC, KCNN4, MAN2B2, HFE, ZNF341, RAG2, CFTR, CEACAM3, CD247, MVK, NCF2, CLCA4, DCLRE1C, RFXANK, IL7R, TRAF3IP2, CD3E, CD40LG, HMOX1,
GCLC, IL12RB1, RORC, LCK, CYBA, SLC6A14, IL2RG, GSTM3, BTD, C1QB, IKBKB, KNSTRN, SERPINA1, ZAP70, AP3B1, STX1A, RFXAP, JAK3, RAG1, CARD11, IL17RA, FOXN1, DCTN4, GJB6, SLC9A3,
GJB2, DOCK2, IRF1, MIF, RFX5, PIK3CD, NCF1, ITPR3, IL2RA, SLC26A9, IRF4, EDNRA, CIITA, STAT1, CD3G, DOCK8, WDR1, SLC39A4, CD3D, CYBB, IL21R, CEACAM6, CORO1A, AK2, IKBKG,
TGFB1, ZBTB24, AMOTL1, AIRE, RNF31, TRAC, CTLA4
